Organism: Homo sapiens
Source: Human Phenotype Ontology gene annotations
Further genes annotated only to more specific terms: 1380

Genes with this phenotype in their diseases (1):
- C1QTNF5 (C1q and TNF related 5): Late-onset retinal degeneration (ORPHA:67042, occasional)

Genes in whose patients this phenotype was looked for and not seen (1):
- AHR : foveal hypoplasia 3 (OMIM:620958, 0/3)

Phenotype: Abnormal anterior eye segment morphology
An abnormality of the anterior segment of the eyeball (which comprises the structures in front of the vitreous humor: the cornea, iris, ciliary body, and lens).
Identifier: HP:0004328
Synonyms: Abnormal anterior segment morphology; Abnormality of the anterior segment of the eye; Abnormality of the anterior segment of the eyeball; Abnormality of the anterior segment of the globe
Parent terms: is a Abnormal eye morphology
Child terms with annotated genes: Abnormal cornea morphology (774); Abnormal lens morphology (870); Abnormality iris morphology (472); Abnormal anterior chamber morphology (68); Ocular anterior segment dysgenesis (354); Pseudoexfoliation (1); Abnormal suspensory ligament of lens morphology (1); Limbal stem cell deficiency (10)
